SK-MEL-3
Homo sapiens, Harmonizome dataset GDSC Cell Line Gene Expression Profiles

Set type: cell line
Association: gene-cell line associations by differential expression of gene across cell lines
Measurement: gene expression by microarray

High expression (193):
AMBN, SLC31A1, LONP2, OCA2, IDH3B, FYCO1, HOXB13, HUS1, SEMA6A, TCFL5, RANBP10, GNPTAB, SPTA1, SKIC8, ABHD10, ZNF394, DDB2, OSTM1, CRYAB, PRKCD, TMPRSS5, SLC26A4, BIN3, GREB1, CLN8,
B4GALT7, ZFYVE16, CDS2, VPS41, DDX25, RPL26L1, SNCA, KCNJ13, PSMA7, CA14, FOLH1, MPV17, SLC5A4, TNFRSF14, DYNC1LI2, ASB7, FIS1, TAX1BP1, FAH, CCL18, WDR73, PRL, MOCOS, PMPCB, BEST1,
PLXNC1, NARS2, GPR143, ATP6V1F, RHAG, STXBP1, MMP8, PLOD3, HEXB, GLT8D1, SLCO3A1, ZNF557, RAB32, KAT2B, HERC2, ICOS, TCTA, CAPN3, DCT, CERT1, CASQ2, TGDS, PMP2, MYO5A, MAD1L1,
GK, FKBP11, ACOT8, PLCG1, GSTO1, TRIM2, TACC1, CTSZ, ATOX1, PIR, SNX17, APOLD1, BTD, OR3A2, ROPN1B, PPT2, PLTP, TIMP2, ZFYVE26, MRPS33, GM2A, CHCHD3, PCTP, APH1B, PAX3,
FBXW11, SLC19A2, CPQ, ECM1, SORT1, FASTKD5, SFT2D2, QPCT, BCAN, MRPS11, MREG, SLC45A2, B3GAT1, HPS5, MAFF, ANGPTL2, EDNRB, CTSA, CRTAP, CTSK, CDK5, RNF130, KLHL21, FGF12, ZNF35,
TBC1D16, ILKAP, FARP2, HIBADH, FOLH1B, MCF2L, ITPKB, TMED3, CDC16, KLHL7, HTR6, PYCARD, GMPR, NAGPA, POLR2J, DCPS, PPM1B, ACP5, SNHG14, PMEL, FMO4, PLP1, ASAH1, PRKG2, EN2,
TMX4, PTPN1, GPM6B, DEXI, HEXA, NIPSNAP2, GAS7, PLEKHA5, NAV2, TTC1, SIRPA, BTBD1, SDCBP, LZTS1, MLANA, BUD23, CDH7, ATP6V1A, EXOSC10, NELFCD, PLEKHB2, CDK2, ITGA7, PCDHA2, MGAT1,
TYR, SCAND2P, MYEF2, SOX10, LYST, ZNHIT1, SASH1, SERINC3, TRAK2, ASPA, TEAD1, CREBL2, GPR19, PRKD3, SLC24A1, CYP27A1, MITF, CREM

Low expression (207):
MAN2B2, PTN, SBSPON, COL1A2, CNTNAP2, ENOX2, MAP3K5, PDE6C, PRKAR1A, OXTR, NAALAD2, LRRC2, AMZ2, BCCIP, THBD, LY6G5C, LRRTM2, PRDX1, ZXDB, WIPI1, DRC9, ITGB4, DACH1, HNRNPA3P1, COL8A1,
TFEB, PYGL, SMC3, H2BC3, ZBTB33, NUMB, DSC3, MACROD1, POM121L9P, TRPV6, CHST15, CHI3L1, ACE, MEF2B, FBXL15, PTBP3, H2BC8, TNFRSF17, RBBP6, XIST, LDLR, PIAS4, KRT31, EIF5B, HERC4,
SSX1, AFF2, SSTR4, SAMHD1, PPP3CB, MCM3AP-AS1, PRSS1, ARHGAP45, UBAP1, RASA2, ZNF280A, SLC38A1, MAPK8, ARHGAP11A, TRPC5, HAND1, GGTLC1, DEFA5, NR1I2, GCHFR, UPF2, MAPK13, BTBD7, LHPP, EEA1,
IGFBP7, RNF38, KCNN4, TMOD3, PHLPP2, CNR2, DCAF4, PCK1, PHF3, MGAT4C, BAGE, DDX50, BCAS4, CLCN4, GLRA2, GUCY1A1, OSBPL10, ASS1, ILF3, KMT2D, H1-3, MSH4, NACA2, APEX2, MATN1,
SRPX2, CALCA, TOR3A, STXBP2, MBNL3, ALDH2, CLSTN3, SLC9A3, HNRNPC, SLC9A2, MAP4K1, LGR5, HMGN4, SAA1, GSK3A, CCR2, PPIG, SYTL2, CRTAM, AQP5, ADAM17, LAMP3, GNAT3, KRT20, GNL2,
REPS1, SOX30, TLX3, CEP162, PRPF18, INHBE, LARP4B, PRRG2, GOLGA2P5, H1-2, PDE11A, EXPH5, ARL17A, LY9, CEP192, ETS2, TRIM8, DRD4, ELF2, ATMIN, ELF5, RGS5, TAS2R9, GCM2, NFKBIA,
MCF2L2, APOBEC1, HP, CCL13, PURG, RBM25, IL12RB2, R3HDM2, PENK, SEMA4D, FLI1, TUBGCP2, PDPN, LRRN3, CEL, CASP10, MRPS6, H3C2, GDPD3, KCND2, KL, ITGA5, CHMP1A, TIMM17B, ID2B,
NXPE4, HEATR1, STMN4, GRHL2, KCNJ1, AKR1A1, ALDH5A1, MIP, COPG2, UBQLN2, DHRS3, RUNDC3A, ARHGDIG, SLC14A1, ARG1, NPPC, CLIC5, XRCC1, DAXX, AURKC, SERPINB1, SLC2A5, THOC2, SLC4A8, PRF1,
DES, HNRNPDL, ZSCAN12, ZNF324, HOXA6, PDGFD, SPAG11B
